mitochondrial RNA 3'-end processing
Candida albicans SC5314, Gene Ontology annotations

Any process involved in forming the mature 3' end of an RNA molecule transcribed from a mitochondrial genome; occurs in the mitochondrion.

Identifier: GO:0000965
Parent terms: is a mitochondrial RNA processing; is a RNA 3'-end processing
Child terms with annotated genes: mitochondrial tRNA 3'-end processing (2)
Aspect: biological process
Evidence codes: IBA biological aspect of ancestor; IEA electronic annotation

Genes annotated directly (1):
- SUV3 (ATP-dependent RNA helicase): acts upstream of or within, IEA | involved in, IBA

Further genes annotated to more specific terms (2):
CAALFM_C400880WA, CAALFM_C300420WA
